box C/D RNA 3'-end processing (GO:0000494)
Homo sapiens, miEAA, GO Annotations indirect mature

microRNAs (3):
hsa-miR-181b-5p, hsa-miR-20a-5p, hsa-miR-324-5p
